spinal stenosis
Mus musculus, Mouse Genome Informatics, Mammalian Phenotype annotations of single-gene genotypes

abnormal narrowing or constriction of the spaces within the vertebral column

Identifier: MP:0021170
Synonyms: narrow spinal canal; vertebral canal stenosis
Parent terms: is a abnormal vertebral column morphology

Genes whose perturbation gives this phenotype (1):
- Spry2 (sprouty RTK signaling antagonist 2): Spry2<tm1.1Mrt>/Spry2<tm1.1Mrt> PMID:34423857
